Paramacrobiotus richtersi: curated Gene Ontology annotations
Source: UniProt-GOA
Evidence codes: IMP mutant phenotype

response to desiccation (biological process, GO:0009269)
- CAHS 106094 (Cytosolic-abundant heat soluble protein 106094): involved in, IMP PMID:28306513
- CAHS 107838 (Cytosolic-abundant heat soluble protein 107838): involved in, IMP PMID:28306513
